Organism: Homo sapiens
Source: Harmonizome dataset PFOCR Pathway Figure Associations 2023
Set type: pathway

Genes (10):
- TYMS (thymidylate synthetase)
- SLC19A1 (solute carrier family 19 member 1)
- MTHFR (methylenetetrahydrofolate reductase)
- DHFR (dihydrofolate reductase)
- ADORA1 (adenosine A1 receptor)
- GGH (gamma-glutamyl hydrolase)
- FH (fumarate hydratase)
- ABCG2 (ATP binding cassette subfamily G member 2 (JR blood group))
- FPGS (folylpolyglutamate synthase)
- ATIC (5-aminoimidazole-4-carboxamide ribonucleotide formyltransferase/IMP cyclohydrolase)

Gene list: PMC2680291__F1
Illustration of some of the key enzymes involved in the metabolism of methotrexate (MTX) (Pathway Figure Optical Character Recognition, )
Study: PMC2680291
Link: https://pfocr.wikipathways.org/figures/PMC2680291__F1.html
